Transcription factor: BACH2 (BACH transcriptional regulator 2)
Species: Homo sapiens
Database: ChEA3, ReMap ChIP-seq library
Content: genes near the strongest ChIP-seq peaks of the factor, merged over experiments

Putative targets (1451):
LINC01991, DLGAP1-AS1, DLGAP1-AS2, KLHL6, KLHL6-AS1, RNU6-1224P, NEAT1, MALAT1, RAB35, PHF19, MIR5188, UBC, MIR612, RNU6-927P, ODF1, YWHAG, UBE2J1, RN7SL28P, LINC01353, IGLV6-57, UBE2O, H2AC4, AANAT, BACH2, H3C2,
HMCES, RAPGEF1, H2BC3, CHIT1, LINC02901, LINC01814, RN7SL328P, H3C3, H4C2, RN7SL116P, IGLV11-55, SLCO3A1, MKLN1, LINC-PINT, UCHL1-DT, MIR6826, UCHL1, ZBP1, AMPD3, FAM167A, ST14, MIR4708, BLK, MIR4505, DIPK1A,
MIR6774, LRRK1, LINC01484, TUBA4B, DNMT1, S1PR2, BTG2-DT, BTG2, ADM, NR3C1, H2AC14, H4C1, H2BC14, CD69, H3C10, MIR4322, RN7SL39P, H2AC13, H4C11, H2BC13, H1-2, H3C1, GLB1L, STK16, H4C12,
RNU6-970P, IRF2BP2, SCARB1, CLECL1, MIR4325, ZFAND5, TNFSF8, SLC16A6, ACY3, RHOH, STK40, H2BC15, RNU2-6P, H2AC15, IRF8, MIR21, MIR567, RNU6-450P, CYP39A1, SLC25A27, NINJ2, ITPKC, IRAG2, COQ8B, MIR548S,
RN7SL692P, H1-1, RAB5IF, RNU6-487P, RN7SL334P, MIR4492, MRPL4, RNU2-60P, PTP4A2, TRAJ5, RNU6-195P, AKIRIN2, MIR4464, RNU6-535P, LINC00426, TRAJ6, TRAJ4, LINC01485, ZBTB7B, TRAJ3, H2BC21, GABARAPL1, H2AC20, TRAJ2, FLAD1,
DLEU1-AS1, TRAJ7, TRAJ1, MIR4645, BOLA1, EZR, H2AC21, GSTP1, H2AC7, EZR-AS1, H2BC7, H3C4, LENEP, TRAC, RNU5D-1, RASSF6, H4C5, TRAJ9, RNU6-761P, MIAT, IGLV4-60, SAT1, CXCR5, AFF1, LITAF,
LINC02332, H1-5, DHRS12, MIR4258, H2AC16, CKS1B, SHC1, ASB13, TRAJ10, TCL6, SLC2A1, TBX10, SLC2A1-DT, TMSB4X, MYO9B, LINC02132, GRHPR, HAUS8, H2BC8, H2AC8, H3C11, TMEM156, A4GALT, TNFSF9, TRAJ11,
BCL9L, UPK2, RAPGEF3, H4C13, TRAF1, DLEU2, GAPDH, RNA5SP492, TRAJ12, GCSAM, SBF2, SNN, LRRC2-AS1, SPO11, RN7SL211P, RNU6-1327P, KLF6, ABALON, TRAJ13, TRIB3, IGLV10-54, RNU6-790P, PRDM1, MIATNB, SMAD1-AS2,
UMODL1, NUMBL, H4C4, LYN, TRAJ14, BFSP2-AS1, GPLD1, LAPTM5, MIR6775, ALDH5A1, DNAJC2, KIF2C, ANKZF1, SELPLG, ATG9A, PSMC2, LINC02909, NUDT8, LSM4, MIDN, RN7SKP141, LINC02245, HMOX1, PYGO2, MIR6810,
TASOR2, ZP3, CYREN, MEF2B, RN7SL688P, KLRD1, BCL2L1, MIR142, NDUFV1, RNA5SP104, SMAD1, RN7SKP249, NDUFV1-DT, LASP1, RNU7-79P, TRAJ16, TNFRSF1A, RNU5F-1, H3C6, IQGAP2, MIR6076, ELK3, MIR4736, PKM, MDM2,
MYEOV, ATP5IF1, LIME1, MIR4710, LINC02280, PBXIP1, TLR1, TLR6, PIM2, RNU7-169P, RN7SL391P, PPCDC, TRAJ17, TSPOAP1, MYH9, LINC02090, RIPOR2, CLCF1, CDC37, COPG1, IGLV3-25, LINC01942, LSM10, LBR, PDE4A,
GRPR, MIR4420, LINC02324, ARHGAP17, CLCN3, NEK1, TRAJ18, RN7SL263P, FOXO3, SERPINB1, TEX19, CCND3, TRAJ19, CCDC88B, PLEK, GADD45A, TAF8, CDC42BPG, SLC2A4RG, TOR4A, MAFG, MILIP, MIR365A, IQSEC1, RAB30,
SIRT7, SGMS1-AS1, RAB30-DT, MIR4526, SGMS1, TRAJ20, ARID5B, DNAJC8, TSPOAP1-AS1, KLHL5, PEX26, LINC02391, MIR4666A, ALDOA, H4C9, DMXL1, H1-3, MIR7155, SESN2, FYTTD1, RASAL3, TXLNB, RN7SL329P, MIR4457, CD28,
MAN1A1, PPP6R1, ATP5F1D, MIR200CHG, TRAJ21, RBCK1, OTUD5, TUBA4A, LINC01627, MIDEAS, CLEC2D, KLF2, FTL, DNTT, MIR3188, TMEM140, LINC02354, MIR200C, H2BC26, H2AC11, H2BC12, H2AC25, CCM2, H2AC12, H2BC11,
CIRBP, ABCB6, DNAJB2, MDS2, LOXL2, LY86, CD1C, RHOF, H2BC10, MIR141, JUND, MIR3143, TMEM161A, H3C8, KCTD20, PXT1, TUBB4A, RNU6-722P, NINJ1, TLR10, LINC01089, SNORA1B, SLCO4A1, SETD1B, MIR650,
SH3PXD2A-AS1, IGLV2-8, PRDX5, TRMT112, LINC02455, H3C12, TRAJ22, NES, H2AC17, MBP, EHD1, SLC15A4, BMP7, ADRB2, MIR4762, APBB1IP, CEP128, BCL3, H2BC17, PPP4C, PTPN6, IGKC, TCL1B, NUP160, PANDAR,
SNORA79, LINC00427, TNFRSF13B, H4C6, ABHD3, ITPKB-IT1, ITPKB-AS1, CDKN1A, SEC22C, NKTR, MIB1, PSAP, RNA5SP158, RHEB, IGKJ5, PRKCB, LINC01754, RNU7-1, BLNK, RNU6-68P, IGKJ4, IGLV2-23, RN7SL513P, MIR193B, IGKJ3,
MIR885, LINC02362, ARHGAP35, NFE2L1, IGKJ2, CASP8, BCL7A, MIR6803, IGKJ1, LINC02397, C12orf57, CD84, IGLV3-9, CBARP, TMEM63C, FRMD8, PLEKHG6, MDM4, NCOA7-AS1, CSNK1E, RN7SKP50, SERPINB9P1, SMAD1-AS1, RNU6-1274P, TSHR,
SLC7A7, RNASE4, ANG, MRPL52, DYNLRB2, TRAJ23, FH, RNU4-27P, KMO, H4C8, ISG20, RNU6-196P, RNU6-1005P, DNAJA2, S100Z, COPZ2, MIR152, GCLM, MIR193BHG, PURB, ADORA3, ACOT9, DNMBP, CNR1, TRAJ24,
TMEM131L, NELFB, RNF187, SCARNA12, RN7SKP239, TK2, H2BC6, CKLF, CKLF-CMTM1, LINC00184, RNU6-1324P, IGLV3-27, WDR19, H4C7, C21orf91-OT1, PGD, RN7SL752P, PMVK, FAM120AOS, MCHR1, MIR1181, TBK1, IFNAR2, RIPOR1, H3C7,
H2BC9, MIR192, ALDH3B2, PRDM15, HDAC7, TMEM250, IFRD1, UBQLN1, LEFTY2, SAMD7, IL7R, CLINT1, MIR3190, MIR194-2, TERT, PCYT2, BCAN, H2BC5, CD22, RNU1-32P, MIR6796, MIR7706, TMT1A, AKAP13, SLC35A2,
PRDM10, PRDM10-DT, STPG3-AS1, RBBP7, KCNA2, AFTPH, ECPAS, CDK19, CLTC, LINC00309, PLEKHF2, RESF1, WBP4, TRAJ25, FOXO1, PRR7, RNU4-6P, LINC01656, CDK6, ACYP2, PSME4, MS4A1, RNU6-101P, RNU6-194P, LPXN,
ELF1, PDCD4, MIR4657, FGD6, VEZT, LRP8, ORAI2, SLC7A6, RNU7-26P, ARRDC3, ASF1A, H1-4, USP38, LRP8-DT, MIR6741, BICD1, ZFAND2A, RN7SL200P, PDCD4-AS1, CUEDC1, SIAH2, TRAJ26, IZUMO4, XPO7, ATN1,
KATNAL1, TBL1XR1-AS1, NPAS4, PRR7-AS1, LCK, DCST2, TBC1D7, F12, DCST1, MIR6802, ZFP91, ZFP91-CNTF, ARRDC3-AS1, SEC62, PPP1R15A, MOB3A, CYRIA, MIR4432, RNA5SP160, HTRA4, RNU6-315P, KDM6B, EID3, RN7SL153P, PYCR2,
LINC01629, RNU7-38P, PMAIP1, IGLV3-22, CD27, PSMB2, FAM114A1, FAM120A, DPM2, YPEL5, DTX1, CCL1, CCDC90B, MLLT11, GMFB, SLC2A5, MIR574, PTH2, GFY, CORO6, PIP5KL1, BAX, SIAH2-AS1, SYCP3, STPG3,
PCED1B-AS1, ACTB, SNORD95, SNORD96A, RN7SL502P, ITGB1-DT, HSPBP1, RNU2-25P, ZFP36, MIR3161, RNF216-IT1, IFFO1, INF2, ARHGDIB, FAM43A, MTG1, TTC39C-AS1, MIR194-2HG, RNU6-920P, BATF2, RASAL1, PHB2, DENND4A, LINC01483, SLC25A45,
ARL2, DNTTIP2, MIR4432HG, EMG1, GPRIN3, ARL2-SNX15, CATIP, CSDE1, C3orf52, MIR28, RACK1, SNHG15, POLD4, KISS1R, GASAL1, LINC02213, ENDOD1, CFLAR, LINC02227, RNU6-548P, SUPT4H1, BBC3, ARPC1B, PYCR1, H2AC6,
ZHX2, H2BC4, IL21R, RN7SL363P, IRF2BPL, ATE1OSP, TRIM14, MAP3K2, MIR6881, ZMYND8, RNU7-181P, PIEZO1, ARID3A, C19orf47, FAM167B, PLD3, DHH, R3HDM4, IGLV3-10, SMG9, EIF5, UBASH3B, AFF2, MGAT4B, IGSF6,
HM13, FKBP5, ATE1, NUDT5, LINC02576, IGLV8-61, LY9, MIR5194, TSC22D2, MIR8085, SLC7A5, CDC123, BRSK1, TMEM154, MIR6835, DDIT4-AS1, PIK3AP1, MAP2K5, SQSTM1, TRAJ27, SNORA9, TENT4A, CATIP-AS2, CHASERR, CHD2,
IER5L, MIR3175, IQCN, PLXNB2, COL14A1, TBX1, DDIT4, RUBCN, CD27-AS1, SELENOT, S1PR1, LYRM7, AKNA, MAP2K1, MIR4530, SERP1, RSPH6A, TAPBPL, TIPIN, PLEKHA4, ST6GALNAC4, DOK2, PRPSAP1, SUSD3, RHEBL1,
MKNK2, TLCD3B, RFFL, NQO2, LINC01011, PTPRJ-AS1, ASB16-AS1, TMCC2, NRSN2-AS1, TMUB2, IKBIP, APAF1, RPL23, DUSP1, SLC48A1, SWAP70, STK17B, TM2D2, AMN1, TPX2, ADAM9, PNRC2, SECTM1, SNORA28, HMGA1,
TRAJ28, TBX6, HINT1, CYRIB, STARD5, TMC3-AS1, LEFTY1, MAP3K8, SPOCD1, CIMIP2A, SLC1A4, LINC02175, CIRBP-AS1, MIR3124, MAPKAPK2, HM13-AS1, ANKRD33B, TTC9, NACC2, RNU6-454P, KMT2D, S1PR4, PDE6H, TGIF2-RAB5IF, SH3BP5L,
TMEM88, PGPEP1, LINC02390, IGKV4-1, NCLN, LINC01058, MIR3922, GRK6, ILDR1, ANKRD13A, SNORA21, SH3BP5, SERINC4, IGLV3-21, MAP3K1, MIR6088, SMAD3, SLAMF6, PXK, MYADML2, KCNN4, GTF2A1, RN7SL356P, TPM4, IGLC7,
PMF1, PMF1-BGLAP, CCNC, LINC01852, NRSN2, MIR1207, XXYLT1-AS2, LINC00298, LINC02902, PRDM11, WIZ, MIR1827, SLC18B1, RNU6-792P, TULP2, RNU6-1238P, SOX15, MPDU1, KLHDC4, EMC4, PPFIBP2, MIR6879, CD68, GPR137B, CDC42SE1,
PLEKHG2, PLA2G15, GADD45B, H1-10-AS1, CLEC7A, CREBRF, MIR1470, MIR4638, PLEKHF1, HFE, MIR320C1, GABPB2, RNA5SP277, TRIM41, MMP14, IGLJ7, ACTR3, RPS8, RN7SL36P, DENND10, RNU2-52P, TGIF2, H4C15, GDI2, SMIM29,
DLGAP4-AS1, UTS2R, BLMH, HYPK, LINC01855, SLC7A11, BLOC1S6, RNF168, LINC01562, LUCAT1, TKT, SS18L2, CYB5D1, RABGGTB, B4GALT5, PAFAH1B1, PTMA, IGLV4-3, LINC01973, IFNAR1, CARD19, TRMT5, TNFRSF17, USP14, NDUFAF4,
PTCD2, FCMR, CCR6, FADD, HECTD1, SLC38A6, SNORA21B, PSMD11, RNF11, NFIC, RPS6KC1, GIT2, QTMAN, MIR3139, ARSG, MCM5, LRRC58, SNORA70E, H4C16, SHE, CDV3, ENO1, ENO2, TRAJ29, SNORD45C,
PARP4, NGLY1, PAOX, TDRD10, MRPS27, PTGES3, SNORD55, NUCB1, ENO1-AS1, MAG, MIR3150BHG, PFN3, GPR146, HSP90AB1, FOXN3-AS1, NLRC3, PRDX1, TMEM243, MAN1A2, MS4A12, RNU1-84P, LINC00841, RXFP4, MIR6738, CIITA,
EIF4B, NXPE3, MIR6804, C19orf12, MIR1282, MIR3150B, NPB, MIR1244-1, ITPR1, RPS6KA2-IT1, UIMC1, SNORA67, MAFF, ITPR1-DT, MACC1, ZNF346, UBQLN2, LINC01816, LINC02102, GLT1D1, ICAM1, SLC1A5, PROC, IGF1R, ID3,
SNORD17, SNORD45A, BLVRB, ITGB1, MGME1, MAP1LC3B2, SNX5, NECAB3, TTLL11, SNX24, MED29, FLYWCH1, H1-10, SMIM20, PAF1, RICTOR, APOBEC3B, SPTBN4, HBP1, MIR181A1HG, KIF14, SKAP1, SHBG, MIR378F, SNORD46,
PTDSS1, CCDC78, HAGHL, C10orf105, JAZF1-AS1, MTERF3, DENND5A, OAS1, RNU6-987P, PHF13, NSG1, RPS6KA4, RN7SKP280, UBE2R2, LINC00555, PLEKHD1, SCARNA10, H2AJ, RPS12, CDT1, RNF157, CCL13, SPATA12, LINC02212, MIR1302-5,
MSH6, BNIP2, NAIF1, SLC25A25, LINC02288, SNORD101, JAZF1, SEC24D, IGLJ6, SEL1L3, SMCO1, LRRN2, RNA5SP368, SNORD10, UBE2R2-AS1, APBB2, MCL1, ALPI, KHDC4, SNORD100, SNORD45B, TRAJ30, MRTFA, PIM3, MIR6821,
TMEM86B, SBF1, SOS1, RNU6-1267P, MIR7850, SLC6A6, RIT1, FCRL3, C1orf56, FXR2, KLHL21, MIR6750, OXSM, ESRRA, RNU6-304P, MATN1, LOXL3, MIR671, LRP1, CIAO3, COQ5, RIC1, TBC1D13, RNU7-107P, SMG7-AS1,
SMG7, SNORA33, FCRL4, HKDC1, POU2F2, PLXND1, SPHK1, PCDHGC5, LIG4, ABHD13, CRYBA4, GMCL1, RN7SL392P, PTCH1, RNU6-1004P, ORAI1, ANTKMT, CNIH3, ATP8A1, SULT6B1, CLEC19A, ZNF175, OTULIN, TPP2, LIMD1,
ARMC5, FOSB, CEBPZOS, CD86, IDE, CEP68, CRIPTO, CFAP97, DENND5B-AS1, LINC02255, CHPF2, SNX25, SYNE2, SEMA4D, RN7SL809P, MYO1G, LAMTOR5-AS1, CCDC9, RNF10, RBM20, DENND5B, OTUD6B-AS1, OTUD6B, H4C3, MYL4,
SPSB2, SNORD38A, FCHO1, ZDHHC22, MYL12B, CFAP161, STS, CARINH, CEACAM19, UBALD2, E2F2, ATP6V1E2, LINC01585, RN7SKP123, STAT3, MIR339, COTL1, ZNF385B, MTPN, TRPV3, TRAF3IP2-AS1, RRP1, RHOQ, REV3L, SSC4D,
ERCC1, YPEL3, RNU5F-4P, TOP1, GPD2, NRARP, TRAPPC3, MAP7D1, SIMALR, CNTRL, ARFRP1, SNORA80E, IGLV3-19, IGLJ5, IFNGR2, PNKP, TNFRSF10A, AKT1S1, SRXN1, TBC1D17, SLTM, VOPP1, TRDD1, DCST1-AS1, ADAMTSL4-AS1,
RNU7-11P, IQCH-AS1, LMBR1L, SLC9A9, TRIM52, H1-6, C15orf62, TRIM52-AS1, MIR1258, RNU6-210P, SLC17A7, CNBD2, ATXN7L3, NAB2, TUBB3, BTN3A2, LINC01215, CDC40, GPATCH11, RN7SL445P, MYOZ2, TRDD2, SNORA48, TEC, FAM174C,
HEATR5B, DCLRE1B, RNU6-73P, AP4B1, WASF1, IGKV5-2, GTSF1L, CXCR4, MIR4321, MAP2K3, WDR26, EEIG1, C15orf61, MIR4647, AMN, LIN54, ZGPAT, CENPBD1P, TSPAN10, NEMP1, RNU6-919P, CUL3, MIR548H2, RNU6-1, SLX4,
FGF18, FMOD, DNASE1, LINC00886, LINC01775, CDKN2C, LINC01303, RNU6-384P, INPP5A, ARHGAP31-AS1, ARMC12, PCBP1-AS1, NUGGC, GPR15, SCYL1, APRT, TUBB4B, ASXL1, IFNGR1, AEN, MIR1229, MIR181D, FAF1, ZC3HAV1, TMEM255A,
HDIP1, MIR181C, RPS6KA1, SMAD7, PRDM2, RNU6-398P, GNPDA1, TUBA1B, IGLJ4, KIAA0040, TRAJ31, IL17RA, ARMC9, CCDC69, STAG3, PPP3CA, AMH, GPC2, ECHS1, SPATA2, AP4E1, MED20, BYSL, SCAND1, DRC4,
TLNRD1, ZNF48, ASXL3, TRAF4, TBC1D2B, DMWD, TIGIT, SNX8, LINC02186, FCRL1, EIF3B, TLCD1, SH2D7, MIR4750, NPR2, MIR4285, IGLV3-1, MIR1180, METRN, SORL1, MBNL1-AS1, STAT6, ISCU, C3, RBM38,
ACTL10, RN7SL600P, EDEM1, H1-8, CAPN10-DT, CAPN10, LINC01298, CTBP1-AS, RNU6-1101P, SLC25A19, ABL2, DBNDD1, PDE4D, TATDN2, PRKAR2B, RN7SL326P, ENSA, BRD4, SLC3A2, ABCG1, PTPRU, SNHG1, SNORD25, SNORD26, SNORD27,
SNORD28, SNORD30, SNORD22, WDR74, RNU2-2, SART3, ERVE-1, EPB41, FURIN, GM2A, GAB1, SHF, DOK1, SMAD9, SNORD12, RNU6-223P, RNU6-1262P, SPON2, SNORD12B, RFC1, GARS1, ILRUN, LINC01271, RNA5SP75, BTN2A2,
IGLC3, RNU7-96P, LINC01270, CLDND1, CCDC12, EIF4A1, GAL3ST4, TRAPPC14, CD2BP2, HSF2BP, GABPB1-AS1, SNORA74B, RRP1B, SLC25A44, PDCD1LG2, MIR4783, PLEKHB2, GABPB1-IT1, TMEM40, LINC02694, IDS, PSMB6, BTN1A1, MIR4498, RC3H1-IT1,
TBC1D30, GABPB1, IGLJ3, SLC35E1, RN7SL473P, NEK8, SSPN, CD81-AS1, LINC01968, ADRM1, MYL11, LSG1, SERPINB9, BCL6, KMT5A, CD180, KAT2B, ADM2, ZNF771, CSTB, MIR6069, TBC1D10B, MIR6791, KEAP1, TRDV2,
DAD1, ORC1, KCND1, AATBC, MACIR, XBP1, TMEM272, SLC25A17, ZFAT, PLA2G6, CMTM7, FERRY3, PRPF38A, ESRP2, MIR5571, GPR108, DEK, MIR4658, RASSF2, SLC35B2, RNA5SP482, TRIP10, CCDC127, SDHA, SFI1,
BRF2, MIR3944, RAD51AP1, PCBP1, RBM47, MFAP1, LINC00324, BHLHE41, PRC1-AS1, RNU6-433P, ZER1, LRIG1, IGLC2, LDLRAP1, RNA5SP69, ANKRD23, CFAP73, HAPSTR1, TMEM132A, MIR3692, LINC02185, MSH4, SLC9A8, CHST15, ANKRD39,
F13A1
